GO term: regulation of establishment of bipolar cell polarity
Species: Caenorhabditis elegans
Database: Gene Ontology annotations
Description: Any process that modulates the rate, frequency or extent of the establishment of bipolar cell polarity. Bipolar organization is the organization that is a mirror image along an axis from a plane.
Identifier: GO:0061172
Parent terms: is a regulation of establishment of cell polarity
Regulates: regulates establishment of bipolar cell polarity
Aspect: biological process
Evidence codes: IBA biological aspect of ancestor

Genes annotated directly (1):
- R07E4.1 (Fibronectin type-III domain-containing protein): involved in, IBA
